# sodium:bicarbonate symporter activity

Organism: Xenopus tropicalis
Source: Gene Ontology annotations
Aspect: molecular function
Evidence codes: IBA biological aspect of ancestor; IEA electronic annotation

Enables the transfer of a solute or solutes from one side of a membrane to the other according to the reaction: Na+(out) + HCO3-(out) = Na+(in) + HCO3-(in).

Genes annotated directly (1):
- slc4a4 (solute carrier family 4 member 4): enables, IEA; IBA

Genes annotated directly: enables, IBA (5):
- slc4a9 (solute carrier family 4 member 9)
- slc4a10 (solute carrier family 4, sodium bicarbonate transporter, member 10)
- slc4a8 (solute carrier family 4, sodium bicarbonate cotransporter, member 8)
- slc4a5 (solute carrier family 4 member 5)
- slc4a7 (solute carrier family 4, sodium bicarbonate cotransporter, member 7)

Identifier: GO:0008510
Synonyms: sodium:hydrogencarbonate symporter activity
Parent terms: is a solute:sodium symporter activity; is a monoatomic cation:bicarbonate symporter activity
